Organism: Caenorhabditis elegans
Source: WormBase phenotype annotations

Genes whose perturbation gives this phenotype (1):
- unc-62 (Homeobox protein unc-62): (allele) WB:WBVar00054632; (allele) WB:WBVar00143365

Phenotype: no back end
Animals lack a properly developed posterior region compared to control. In C. elegans, mutants exhibit a severely deformed posterior region with a variable knob-like shape; accompanied by arrest at about the time of hatching with fairly normal pharyngeal and anterior development. Most mutants arrest as L1 larvae, and 5% do not hatch.
Identifier: WBPhenotype:0001492
Parent terms: is a L1 arrest; is a posterior body morphology variant; is a posterior region development variant; is a embryonic arrest
